hydrogen peroxide channel activity
Gallus gallus, Gene Ontology annotations

Enables the energy-independent facilitated diffusion of H2O2 through a transmembrane aqueous pore or channel.

Identifier: GO:0140070
Parent terms: is a channel activity
Aspect: molecular function
Evidence codes: IEA electronic annotation

Genes annotated directly (2):
- AQP1 (aquaporin 1): enables, IEA
- AQP11 (aquaporin 11): enables, IEA
